Organism: Homo sapiens
Source: MSigDB 2026.2.Hs, Human Phenotype Ontology

Members (8):
ADGRG1, FH, ITGAV, MYCN, PI4KA, SIN3A, SRPX2, TCP1

Gene set: HP_BILATERAL_POLYMICROGYRIA
Bilateral polymicrogyria. Polymicrogyria that affects all or some of both cerebral hemispheres. [https://orcid.org/0000-0002-1735-8178]
Exact source: HP:0025646
